Organism: Gallus gallus
Source: Gene Ontology annotations
Aspect: biological process
Evidence codes: IBA biological aspect of ancestor; IEA electronic annotation

Genes annotated directly (2):
- NARS2: involved in, IEA; IBA
- NARS: involved in, IEA; IBA

Further genes annotated to more specific terms (1):
DARS2

GO term: asparaginyl-tRNA aminoacylation
The process of coupling asparagine to asparaginyl-tRNA, catalyzed by asparaginyl-tRNA synthetase. The asparaginyl-tRNA synthetase is a class-II synthetase. The activated amino acid is transferred to the 3'-OH group of an asparagine-accetping tRNA.
Identifier: GO:0006421
Parent terms: is a tRNA aminoacylation for protein translation
Child terms with annotated genes: mitochondrial asparaginyl-tRNA aminoacylation (1)
